Organism: Schizosaccharomyces pombe
Source: PomBase single-locus phenotype annotations

Genes whose perturbation gives this phenotype (2):
- exg1 (cell wall glucan 1,6-beta-glucosidase Exg1): exg1+ (wild_type, Overexpression, Enzyme assay data) PMID:20852022
- exg3 (cell wall glucan 1,3-beta-glucosidase Exg3): exg3+ (wild_type, Overexpression, Enzyme assay data) PMID:20852022

Phenotype: increased endo-1,6-beta-glucosidase activity
A molecular function phenotype in which the observed rate of glucan endo-1,6-beta-glucosidase activity is increased.
Identifier: FYPO:0004857
Synonyms: increased glucan endo-1,6-beta-glucosidase activity
Parent terms: is a increased catalytic activity; is a abnormal endo-1,6-beta-glucosidase activity
